Organism: Homo sapiens
Source: Enrichr library Tissue Protein Expression from Human Proteome Map
Set type: proteins with high abundance in a cell line or tissue by mass spectrometry
Resource: http://www.humanproteomemap.org/index.php

Genes (301):
ZNF704, TNS4, GADL1, COX6A2, SCN4A, ALS2, SELENON, DSEL, C16orf96, CASZ1, UQCC6, TNFSF8, LHCGR, ABITRAM, FITM1, PDE6C, LRRC18, PKIA, ST3GAL5, CDO1, POLG2, KLHL5, POU3F4, PHKG1, RNF222,
HACD1, WSCD1, NTAQ1, BAHD1, ANKRD1, ECT2L, TUB, IFNAR1, PHTF1, TXLNB, C16orf89, TFAP2D, IQUB, RNF19B, PPP1R14C, DISC1, OTOG, KLHL31, PEX5L, IL1RAPL2, ADAMTS2, MECOM, ABHD8, TRIM54, MUSK,
RNF19A, KLHL32, SPATA16, PLPP7, SPATA31A5, UBAP1L, CFAP126, SACK1E, CFAP65, DKFZP451A211, BEST2, CCDC144A, CHODL, DDIT4, ART5, NR1I3, PRRG3, TRIM63, CH25H, SGCA, ZNF558, TENM2, MLIP, FBXO40, ADCY3,
AFG1L, GABRB1, ZNF556, ZNF700, ADAMTS3, ZMYM6, PCDHA11, POU3F1, HFM1, PIGA, SNRNP48, TERB2, LRRC10, SIRT7, ANKRD37, RNASE11, ZNF804B, HHATL, RNF187, TLR5, MCMDC2, ZAR1, FASTKD1, OPN3, NOVA1,
FIRRM, ONECUT2, TRIM43, NLRP12, BOLL, ACP7, PDE6B, RGS9BP, DIPK1C, TPO, CEP89, ST8SIA2, CACNG2, DEPP1, GPR156, STK32B, ETV2, ACVR1B, FGF14, SEMA3G, CACNG5, NKX2-5, PRELID3B, LMOD3, ZNF423,
NSMF, SPHK1, RNF125, RGS9, ABO, IL40, CIMIP2C, SPATA31A3, VDR, INSIG1, ZNF440, MBD5, ZNF518A, CHCHD10, HTR5A, ZCCHC12, ADCY1, TMEM126B, FFAR4, MIER3, VPS9D1, ARHGDIG, SDHAF4, CHRNA4, PET117,
PCNX4, RAD54L, OR1I1, PET100, FAM9A, CD300LD, CDRT15L2, PRDM6, DTL, INVS, FGF12, AIFM3, PCDH12, NLRP10, APEX2, CNTNAP5, LDAF1, PEX26, TECRL, ALPK3, MINAR1, GLI4, HDAC11, WDR31, ADCY2,
CATSPERD, DCDC1, MRM1, APBB3, IL18RAP, ROBO3, SLX4, FBXO25, NXPE3, FRMD5, LRRC14B, FOXH1, SCN9A, TMEM127, SLC9A5, FOXR2, PKD1L2, FADS6, POU3F3, CHST13, PADI6, LOC100129098, AJM1, RNPC3, TRIM37,
MYL7, ETV5, KDM4A, CHST9, FSTL5, HSF4, DCT, FOS, TAS2R9, SHOC1, FCRL5, KCNC1, STEAP1, IL33R, LMOD2, CLIP3, GRK1, NPPA, LRRN1, TAS1R2, FHDC1, ZNF345, PLAGL2, CHIA, PARD3B,
HIVEP1, TRIM43B, PPEF1, TYMS, MARCHF7, TNFSF15, SFRP5, KCTD6, LMTK3, OR2AG1, FAT1, OR6N2, OR8K1, HOXB8, LTAP1, C6orf163, AMOTL2, TMEM53, MAP3K14, BANF2, BRS3, RNF145, FAM13B, TSTD2, FIZ1,
BNIP3, ZNF623, GSC2, MTNR1A, PROB1, CDH9, SCP2D1-AS1, CCDC7, ATG9B, ZMAT3, FSD2, TRIM55, TMEM182, TRIM77, ING2, GALNTL6, ZNF324B, SLC9A4, HOATZ, DEFB110, SOX17, ZNF8, PKIG, PDE6A, SMYD2,
LRRC3B, IGSF21, CCDC142, LRRC30, CCDC78, GPRC6A, PATL2, TSHZ1, SPATA31A7, SCNN1A, TSPAN11, RYR3, RASSF7, SCN3A, POLQ, AADACL3, CORIN, SCGB2B2, FBXL14, ZNF232, TMEM185B, STEAP1B, SPHKAP, PTX4, OR2AG2,
ADCK2

Gene set: adult heart
